Organism: Mus musculus
Source: MSigDB 2026.2.Mm, Mammalian Phenotype Ontology

Members (22):
- Acer1 (alkaline ceramidase 1)
- Barx2 (BarH-like homeobox 2)
- Cbs (cystathionine beta-synthase)
- Cd109 (CD109 antigen)
- Cers4 (ceramide synthase 4)
- Ctsl (cathepsin L)
- Elovl3 (ELOVL fatty acid elongase 3)
- Ercc2 (excision repair cross-complementing rodent repair deficiency, complementation group 2)
- Fa2h (fatty acid 2-hydroxylase)
- Gjb6 (gap junction protein, beta 6)
- Kdm4c (lysine (K)-specific demethylase 4C)
- Krt10 (keratin 10)
- Krt25 (keratin 25)
- Krt71 (keratin 71)
- Krt76 (keratin 76)
- Mpzl3 (myelin protein zero-like 3)
- Ppp2r5a (protein phosphatase 2, regulatory subunit B', alpha)
- Rhbdf2 (rhomboid 5 homolog 2)
- Scd2 (stearoyl-Coenzyme A desaturase 2)
- Sox21 (SRY (sex determining region Y)-box 21)
- Sp6 (trans-acting transcription factor 6)
- Zdhhc21 (zinc finger, DHHC domain containing 21)

Gene list: MP_ENLARGED_SEBACEOUS_GLAND
increased size of the sebum secreting glands of the hair shaft
Exact source: MP:0000652
